wide lambdoid suture
Mus musculus, Mouse Genome Informatics, Mammalian Phenotype annotations of single-gene genotypes

an abnormally increased width of the lambdoid suture for age-related norms

Identifier: MP:0030357
Synonyms: broad lambdoid suture; broadened lambdoid suture; large lambdoid suture; wide lambdoidal suture; wide spaced lambdoid suture; widened lambdoid suture
Parent terms: is a abnormal lambdoid suture morphology; is a wide cranial sutures

Genes whose perturbation gives this phenotype (2):
- Ednra (endothelin receptor type A): Ednra<m1Mhda>/Ednra<m1Mhda> PMID:27671791
- Ibsp (integrin binding sialoprotein): Ibsp<tm1Jeau>/Ibsp<tm1Jeau> PMID:25963390
